Gene list: Mannosyl-inositol-phosphorylceramide
Species: Homo sapiens
Database: Harmonizome dataset HMDB Metabolites of Enzymes
Description: A class of complex phosphoglycosphingolipids with a mannose-inositol-P head group. As with other ceramide derivatives, substituents R(1) and R(2) vary with different sphingoid bases and fatty acyl moieties. (Chemical Entities of Biological Interest Ontology, CHEBI_25168)
Link: http://www.hmdb.ca/metabolites/HMDB12257
Set type: metabolite
Association: protein-metabolite associations by manual literature curation
Measurement: association by literature curation

Genes (57):
PIGG, CD1D, PIGS, PIGT, PIGO, CERS5, PIGQ, GLTPD2, PIGN, PIGL, PIGA, GLTP, ENPP7, PIGK, ACER1, PIGX, PLEKHA8, ASAH2, CERS1, ABCA7, CD1B, PIGW, PIGP, PIGY, SMPD3,
LBP, PIGU, GBA1, GALC, NPC2, ASAH1, PIGF, PIGC, GBA2, UGCG, CD1C, CERT1, PLEKHA8P1, ASAH2B, SMPD1, B3GALT5, PIGV, PIGM, SMPD2, SMPD4, GM2A, CPTP, CD1E, B3GNT5, GBGT1,
CD1A, KLRB1, PIGH, PIGB, ACER2, PIGZ, GPAA1
